Organism: Danio rerio
Source: ZFIN single-gene phenotypes, by affected structure or process
Aspect: biological process

Genes whose perturbation gives this phenotype (1):
- gon4lb (gon-4 like b): (increased process quality) gon4lb<tu24/tu24> ZDB-PUB-100105-1

Phenotype: DNA damage checkpoint signaling
A signal transduction process that contributes to a DNA damage checkpoint.
Identifier: GO:0000077
Synonyms: DNA damage checkpoint; signal transduction involved in DNA damage checkpoint
Parent terms: is a DNA integrity checkpoint signaling; is a signal transduction in response to DNA damage
